GO term: regulation of interleukin-2 production
Species: Homo sapiens
Database: Gene Ontology annotations
Description: Any process that modulates the frequency, rate, or extent of interleukin-2 production.
Identifier: GO:0032663
Synonyms: regulation of IL-2 production
Parent terms: is a regulation of cytokine production
Regulates: regulates interleukin-2 production
Child terms with annotated genes: negative regulation of interleukin-2 production (23); positive regulation of interleukin-2 production (40)
Aspect: biological process
Evidence codes: IDA direct assay

Genes annotated directly (1):
- IL17F (interleukin 17F): involved in, IDA PMID:11591732

Further genes annotated to more specific terms (62):
ANXA1, CARD11, CCR2, CD28, CD34, CD4, CD80, CD86, CLEC7A, CR1, DEFB124, FOXP3, GBP1, GLMN, GPR174, HAVCR2, HDAC7, HOMER2, HOMER3, IL1A, IL1B, IRF4, KAT5, LAPTM5, LILRB4,
MALT1, MAP3K7, MIR181C, NAV3, NR1H4, PDE4B, PDE4D, PLCG2, PNP, PRKACA, PRKD2, PRNP, PSMA1, PSMA2, PSMA3, PSMA4, PSMA5, PSMA6, PSMA7, PSMB1, PSMB10, PSMB2, PSMB3, PSMB4, PSMB8,
PSMB9, PTPRC, RUNX1, SPTBN1, STOML2, TBX21, TNFAIP3, TRAF2, TRAF6, VSIG4, XCL1, ZFP36
